Gene list: FHF complex
Species: Homo sapiens
Database: Enrichr library Jensen COMPARTMENTS
Set type: proteins located in a subcellular compartment
Resource: http://compartments.jensenlab.org/

Genes (70):
JPH2, ID2, SHF, VPS18, FGF17, CADM4, FGF14, LIX1, CPE, FGF1, SCN5A, FGF11, STOML3, CFP, FGF12, NR5A2, AKTIP, XK, OPTN, RASD1, ZNF143, MALAT1, FGF13, UTS2, MAPK8IP1,
NPIPA1, F7, FHIP1B, CABIN1, EHF, NKX2-5, SLC26A3, KLRC1, F8, SPAG17, NAPRT, AFP, HOOK2, LAMP1, SUGP1, THEM4, MT-TT, MAP3K11, HOOK3, F2, PITX2, HAND2, 61E3, HCN4, TBX5,
HOOK1, BSCL2, IL9, SLC25A3, NIN, CAV2, MAPK13, C9J9V8, SCN4B, ISL1, EPAS1, MAPK8IP2, LOC728888, RELT, CD40LG, ACE2, ZNF146, CACNA1C, PLIN2, SCN8A
